Set: BMP signaling pathway (GO:0030509)
Species: Caenorhabditis elegans
Database: WormEnrichr library GO Biological Process AutoRIF Predicted zscore
Set type: genes predicted for the term from their co-expression with genes already linked to it

Genes (200):
aat-3, acy-3, aex-3, afd-1, agr-1, ajm-1, alg-1, apa-2, apl-1, arrd-25, asd-2, atf-6, atgp-1, attf-4, B0198.3, bam-2, bed-2, blmp-1, C02B10.3, C05A9.2, C06B8.7, C16H3.3, C17H11.6, C46C2.2, C52B9.8,
cam-1, cbp-1, cdh-1, cdh-3, cdh-9, ced-11, ceh-20, ceh-6, cfi-1, chd-3, chd-7, chts-1, clc-8, clec-78, cnt-2, coh-1, col-99, crb-1, cst-1, cutl-28, daf-19, daf-3, ddr-1, ddr-2, dep-1,
dex-1, dgn-1, din-1, dip-2, dlg-1, dpy-21, dpy-22, dpy-23, dpy-27, dre-1, dsh-1, dys-1, ebax-1, efn-2, egl-19, egl-30, egl-44, elks-1, F10G8.8, F11D5.1, F14B4.1, F14B8.5, F25F8.1, F26F12.3, F33G12.6,
F43B10.1, F46H5.4, F47G4.4, F52G3.1, F53B3.5, F57A8.1, fasn-1, fln-2, fmil-1, frm-2, frm-5.1, frm-7, ftt-2, gei-4, gei-8, gldi-7, gogo-1, grdn-1, hlb-1, hmr-1, hsp-3, hst-3.2, igcm-1, igcm-3, inx-5,
jac-1, jmjd-3.1, K09F5.6, kal-1, klc-2, kpc-1, lam-2, ldb-1, let-526, lgl-1, lin-17, lin-59, lit-1, lrch-1, lrk-1, lron-11, lrp-2, ltd-1, mab-20, madd-2, magi-1, mec-8, mig-10, mig-15, mig-38,
miz-1, myrf-2, nab-1, ncam-1, ncx-3, nhr-25, nlr-1, noah-1, noah-2, nsy-1, nsy-4, osg-1, pan-1, pha-4, plx-2, pros-1, ptp-1, ptp-3, ptrn-1, R03H10.2, rga-9, rgl-1, rig-1, rig-3, rpm-1,
rsf-1, sax-3, scd-1, sdn-1, set-16, set-19, shn-1, slo-1, sma-1, sma-9, smp-1, spc-1, sup-37, syd-2, syd-9, syg-1, syg-2, sym-1, T19C4.1, T28D6.4, tag-278, ten-1, tln-1, tmc-2, toca-1,
toe-4, tol-1, ttx-1, ttyh-1, uig-1, unc-112, unc-33, unc-44, unc-5, unc-6, unc-70, unc-73, unc-83, vab-3, W03G11.4, W06H8.6, Y39G10AR.11, Y64G10A.7, Y67D8C.9, Y75B8A.6, zag-1, zfh-2, zfp-1, ZK287.1, zoo-1
